Organism: Saccharomyces cerevisiae S288C
Source: Alliance of Genome Resources disease annotations
Evidence codes: IEA electronic annotation

Associated genes (34):
- BUD2 (GTPase-activating protein BUD2): marker via orthology, IEA based on DAB2IP (Hsa)
- CDC15 (serine/threonine protein kinase CDC15): implicated via orthology, IEA based on MAP3K1 (Hsa)
- CRM1 (exportin CRM1): marker via orthology, IEA based on XPO1 (Hsa)
- CYC8 (transcription regulator CYC8): implicated via orthology, IEA based on KDM6A (Hsa) | marker via orthology, IEA based on KDM6A (Hsa)
- DAP2 (dipeptidyl aminopeptidase): marker via orthology, IEA based on DPP4 (Hsa)
- ENV9 (Env9p): implicated via orthology, IEA based on WWOX (Hsa)
- ESBP6 (Esbp6p): marker via orthology, IEA based on SLC16A10 (Hsa)
- EST2 (telomerase reverse transcriptase): implicated via orthology, IEA based on TERT (Hsa)
- FKH1 (forkhead family transcription factor FKH1): implicated via orthology, IEA based on FOXA1 (Hsa)
- GCN5 (histone acetyltransferase GCN5): marker via orthology, IEA based on KAT2B (Hsa)
- GIS1 (histone demethylase GIS1): implicated via orthology, IEA based on KDM4C (Hsa) | marker via orthology, IEA based on KDM4C (Hsa)
- GTT2 (glutathione transferase GTT2): implicated via orthology, IEA based on GSTT1 (Hsa)
- IDP2 (isocitrate dehydrogenase (NADP(+)) IDP2): implicated via orthology, IEA based on IDH2 (Hsa)
- IDP3 (isocitrate dehydrogenase (NADP(+)) IDP3): implicated via orthology, IEA based on IDH2 (Hsa)
- JHD2 (histone demethylase): marker via orthology, IEA based on KDM5B (Hsa)
- MCH4 (Mch4p): marker via orthology, IEA based on SLC16A10 (Hsa)
- MGT1 (methylated-DNA--protein-cysteine methyltransferase): implicated via orthology, IEA based on MGMT (Hsa)
- MLH1 (mismatch repair ATPase MLH1): implicated via orthology, IEA based on MLH1 (Hsa)
- MSH2 (mismatch repair ATPase MSH2): implicated via orthology, IEA based on MSH2 (Hsa)
- MUP1 (Mup1p): marker via orthology, IEA based on SLC7A5 (Hsa)
- NMA111 (Nma111p): marker via orthology, IEA based on HTRA1 (Hsa)
- PRE3 (proteasome core particle subunit beta 1): marker via orthology, IEA based on PSMB9 (Hsa)
- PTP1 (tyrosine protein phosphatase PTP1): implicated via orthology, IEA based on PTPRT (Hsa)
- PTP3 (tyrosine protein phosphatase PTP3): implicated via orthology, IEA based on PTPRT (Hsa)
- RAD10 (DNA repair protein RAD10): marker via orthology, IEA based on ERCC1 (Hsa)
- RPH1 (Rph1p): implicated via orthology, IEA based on KDM4C (Hsa) | marker via orthology, IEA based on KDM4C (Hsa)
- SCH9 (serine/threonine protein kinase SCH9): marker via orthology, IEA based on AKT1 (Hsa)
- SET3 (histone-binding protein SET3): marker via orthology, IEA based on SETD5 (Hsa)
- SET4 (Set4p): marker via orthology, IEA based on SETD5 (Hsa)
- SPE1 (ornithine decarboxylase SPE1): implicated via orthology, IEA based on AZIN1 (Hsa)
- STE13 (Ste13p): marker via orthology, IEA based on FAP (Hsa)
- SWT21 (Swt21p): marker via orthology, IEA based on WRAP53 (Hsa)
- TEL1 (DNA-binding protein kinase TEL1): marker via orthology, IEA based on ATM (Hsa)
- TSC11 (TORC2 complex subunit TSC11): implicated via orthology, IEA based on RICTOR (Hsa) | marker via orthology, IEA based on RICTOR (Hsa)

Disease: esophagus squamous cell carcinoma
An esophageal carcinoma that derives from epithelial squamous cells located in the esophagus.
Identifier: DOID:3748
Synonyms: esophageal squamous cell carcinoma; oesophagus squamous cell carcinoma; SCC of esophagus; SCC of oesophagus; squamous cell carcinoma of esophagus
Parent terms: is a esophageal carcinoma; is a squamous cell carcinoma; is a Aerodigestive Tract Squamous Cell Carcinoma
